Organism: Homo sapiens
Source: Enrichr library Azimuth 2023
Set type: marker genes of a cell type
Resource: https://azimuth.hubmapconsortium.org/

Genes (9):
GPRC5A, SPINK1, MUC6, LYZ, PPARG, ELF3, RAB11FIP1, AGR2, PIK3C2G

Gene set: Fetal Development-L1-Goblet Cells
